# IRF2 (interferon regulatory factor 2)

Organism: Homo sapiens
Source: ChEA3 tissue library, other lower GI
Content: genes co-expressed with the factor in samples of this tissue

Co-expressed genes (300):
JPT1, MGST3, PLAAT4, CSTB, SLPI, C11orf52, MTHFS, ATP6V0E1, DCTPP1, DHRS3, TST, TNK1, TMEM92, FAM162A, MRPS18A, SEC11C, MT1M, TCN1, NDUFB4, ORMDL2, RP4-673D20.6, CCDC107, NNMT, SFN, DCPS,
SELENOK, TSG101, S100A11, B3GALT4, LAMTOR5, AGTRAP, VAMP8, NFKBIB, COA3, C9orf78, LYPLA2, TSPAN15, CYB5R1, GTF3C6, PLAAT3, EPHX1, NMT1, PPP1R11, CASTOR1, CHMP2A, DYNLRB1, MT2A, NDUFA1, TALDO1, UBAC2,
NAPA, GPR108, SNRNP35, LMAN2, MSRB1, CARHSP1, MT1L, SELENOS, RP4-613B23.5, SPSB2, TBCB, MTFP1, COX7A2, CAPG, ACOT8, CMTM7, BUD31, MT1H, CIB1, SRI, COX6A1, MTIF3, GSTP1, TMCO1, GPX4,
GJB1, EIF1, ARPC1B, ATP5MK, NUPR1, ISG20, ELOVL1, RP11-76H14.2, EEF1E1, RP11-299H22.3, ST20-MTHFS, TOM1, NDUFV2, EDF1, IAH1, SEM1, CDK2AP2, C11orf98, TMEM208, DNAJC17, OST4, POLD4, FXYD2, DUSP23, NAA20,
TRAPPC4, DNAJB1, TXNL4A, TMEM140, HMGN1P37, BOLA3, SSU72, HMGCL, TUBA4A, DCAF6, RABIF, SH2D4A, EDN1, GTSF1L, RP11-54C4.2, PPP1R7, VPS25, NDUFA6, UQCR10, ZNRD2, CFDP1, ZDHHC12, MRPL33, EFNA1, RBX1,
EIF4E2, PDZK1IP1, BLVRA, SPAG7, MUC22, MPDU1, RNF181, GPRC5C, SREK1IP1, PRDX5, UQCR11, SNRNP25, ARPC3, NDUFC1, S100A16, COX17, MIEN1, GTF2A2, ATP5ME, PRR34, DPY30, SEC61G, TSPO, CYB561D2, PSENEN,
TMBIM4, PSMB8, HINT1, UCP2, EMC7, TRAPPC3, SCAMP2, MT1G, MTCO1P42, HMOX2, IFI27, IER3, GAST, LAMTOR2, RPL36AL, MRPS7, DDT, CHCHD1, PFDN1, ZFYVE19, EMC3, CISD1, LIMS4, FLAD1, MT1E,
MRPL27, MRPL14, CDH12P1, CDH12P3, RP11-974F13, MRPS11, ETHE1, COMMD5, TMEM125, COX6B1, MICOS13, MICU1, MICOS10, SH3BGRL3, KRT7, ADRM1, ATP5F1E, SMIM29, PSME1, CDH12P4, PSMA7, CRYAB, GALE, FXYD3, LIMS3,
VPS28, ANKRD55, UBA52, POMP, TMEM223, CDV3P1, NOP10, TMED9, CCDC167, DDA1, CDA, SLC27A4, ATP5PF, SPRYD3, FAHD1, DEFB1, HM13, ATP5MJ, MT1F, LSM4, KRT18P58, MRPL20, COX7B, ATP6V0B, TEX264,
FKBP2, RPL34P23, MRPS28, GNG5, MRPS33, DBNDD2, PAEP, COX4I1, SNU13, COX20, C2CD4B, RPL30P14, PSORS1C1, SPCS2, UQCRQ, PPP1CA, RP11-708H21.1, MRPL22, ZCCHC9, TRAPPC1, S100A1, ADPRS, SIGIRR, TSPAN1, FAM32A,
IRX3, EDEM2, NMRK1, NARF, MRPS15, CNPPD1, PBDC1, COPE, GCHFR, CNFN, RPS20P24, NDUFA3, H2AJ, SAP18, PCBD1, DDRGK1, SSBP1, MESD, JMJD7, POR, TRDV3, SAP30BP, PSMB7, SERTAD1, KRTCAP2,
HRAS, UFC1, SSR4, TMEM265, NDUFB2, DBI, CIAO2B, CCL23, C19orf33, PSMB10, RBKS, GRPEL1, BLOC1S1, MIF, HNF1B, CFAP144P1, GPX1, DHDDS, TXNDC17, H2AC25, RP4-799G3.2, HIGD2A, COX16, COXFA4, ASB8
